Organism: Mus musculus
Source: Gene Ontology annotations
Aspect: molecular function
Evidence codes: IBA biological aspect of ancestor; IDA direct assay; IEA electronic annotation; IMP mutant phenotype; ISO sequence orthology; ISS sequence or structural similarity

Genes annotated directly (13):
- Akt1s1 (AKT1 substrate 1): enables, ISS; IEA; ISO
- Atad3a (ATPase family, AAA domain containing 3A): enables, ISS; IEA; ISO
- Deptor (DEP domain containing MTOR-interacting protein): enables, IBA; ISO
- Gstp1 (glutathione S-transferase, pi 1): enables, IMP PMID:12646564
- Inka1 (inka box actin regulator 1): enables, IEA; ISS; IBA; ISO
- Inka2 (inka box actin regulator 2): enables, IEA; ISS; IBA
- Ppp5c (protein phosphatase 5, catalytic subunit): enables, ISO; IEA
- Prex1 (phosphatidylinositol-3,4,5-trisphosphate-dependent Rac exchange factor 1): enables, IBA
- Prex2 (phosphatidylinositol-3,4,5-trisphosphate-dependent Rac exchange factor 2): enables, IBA
- Prkar1a (protein kinase, cAMP dependent regulatory, type I, alpha): enables, IMP (directly negatively regulates cAMP-dependent protein kinase activity) PMID:32212257; IMP (part of cellular response to glucagon stimulus) PMID:32735622
- Spred1 (sprouty protein with EVH-1 domain 1, related sequence): enables, IDA PMID:20736167; IEA; ISO
- Spred2 (sprouty-related EVH1 domain containing 2): enables, IDA PMID:20736167
- Tesk1 (testis specific protein kinase 1): enables, ISO; IEA

Genes annotated directly: enables, IEA; ISO (8):
Spry2, Hspa5, Macroh2a1, Trib3, Rasip1, Ppef2, Rack1, Htra2

Genes annotated directly: enables, ISO (7):
- Rptor (regulatory associated protein of MTOR, complex 1)
- Cib1 (calcium and integrin binding 1)
- Akt1
- Cit (citron)
- Wnk1 (WNK lysine deficient protein kinase 1)
- Prkch (protein kinase C, eta)
- Lrp6 (low density lipoprotein receptor-related protein 6)

Further genes annotated to more specific terms (26):
Rab13, Casp3, Cdkn2b, Hexim1, Prkar1b, Inca1, Hspb1, Kat2b, Cdkn1c, Smo, Prkar2a, Cdkn2c, Cdkn2d, Cdkn1a, Cdkn2a, Pkig, Ankrd42, Prkar2b, Camk2n1, Pkia, Cdkn1b, Camk2n2, Pkib, Pja2, Prkag2,
Hexim2

GO term: protein serine/threonine kinase inhibitor activity
Binds to and stops, prevents or reduces the activity of a protein serine/threonine kinase.
Identifier: GO:0030291
Parent terms: is a protein kinase inhibitor activity
Child terms with annotated genes: cyclin-dependent protein serine/threonine kinase inhibitor activity (13); cAMP-dependent protein kinase inhibitor activity (11); protein kinase C inhibitor activity (1); calcium-dependent protein kinase inhibitor activity (3)
